# Abnormal fingertip morphology

Organism: Homo sapiens
Source: Human Phenotype Ontology gene annotations

An abnormal structure of the tip (end) of a finger.

Genes with this phenotype in their diseases (6):
- CHD1 (chromodomain helicase DNA binding protein 1): Intellectual disability-autism-speech apraxia-craniofacial dysmorphism syndrome (ORPHA:529965, occasional)
- LAMA3 (laminin subunit alpha 3): Severe generalized junctional epidermolysis bullosa (ORPHA:79404, frequent)
- LAMB3 (laminin subunit beta 3): Severe generalized junctional epidermolysis bullosa (ORPHA:79404, frequent)
- LAMC2 (laminin subunit gamma 2): Severe generalized junctional epidermolysis bullosa (ORPHA:79404, frequent)
- PTH1R (parathyroid hormone 1 receptor): Eiken syndrome (ORPHA:79106, frequent)
- ZMPSTE24 (zinc metallopeptidase STE24): Mandibuloacral dysplasia with type B lipodystrophy (ORPHA:90154, frequent)

Further genes annotated to more specific terms (91):
ABCA3, ADNP, AHDC1, ARID1B, ATN1, ATP11A, BCOR, BMPR1A, CAPRIN1, CCDC22, CD55, CFTR, CREBBP, CTCF, DDX59, DEAF1, DHX30, DPP9, DSP, EBF3, EIF2AK4, EMC1, EP300, EZH2, FAM13A,
FCGR2A, FOXP1, FOXP2, GJA5, GJA8, GJB6, H3-3B, H4C5, HNRNPH1, HNRNPH2, HPGD, HSPG2, IL21, INTU, JAG1, JARID2, KANSL1, KDM2B, KDM6A, KDM6B, KMT2D, KPTN, LRBA, LZTR1, MAP1B,
MED12, MED12L, MUC5B, NAA10, NCKAP1L, NFIX, NLRP3, NOS3, NOTCH3, NR2F1, NXN, PAK3, PARN, PKDCC, PRR12, PSMB8, PTCRA, PTEN, RAB3GAP2, RASGRP1, RPS23, RTEL1, RUSC2, SFTPA1, SFTPA2,
SFTPC, SLC34A2, SLC35C1, SLC5A6, SRCAP, STK11, STN1, TBL1XR1, TCF4, TERC, TERT, TGFB1, TLL1, WAC, ZNF292, ZNF407

Identifier: HP:0001211
Synonyms: Abnormality of the fingertips
Parent terms: is a Abnormal finger morphology
Child terms with annotated genes: Prominent fingertip pads (52); Broad fingertip (5); Clubbing of fingers (40)
